Relations of Homo sapiens ERCC1 in MSigDB transcription factor motif sets, through Pathway Commons

ERCC1 has its expression controlled by ELK1; ETS1; GABPA; GABPB1; GABPB2.